# negative regulation of potassium ion transport

Organism: Bos taurus
Source: Gene Ontology annotations
Aspect: biological process
Evidence codes: IEA electronic annotation

Any process that stops, prevents, or reduces the frequency, rate or extent of the directed movement of potassium ions (K+) into, out of or within a cell, or between cells, by means of some agent such as a transporter or pore.

Genes annotated directly (2):
- PTK2B (protein tyrosine kinase 2 beta): involved in, IEA
- ACTN2 (actinin alpha 2): involved in, IEA

Further genes annotated to more specific terms (5):
- NEDD4L (NEDD4 like E3 ubiquitin protein ligase)
- KCNH2 (potassium voltage-gated channel subfamily H member 2)
- KCNRG (potassium channel regulator)
- NEDD4 (NEDD4 E3 ubiquitin protein ligase)
- IGF1 (insulin like growth factor 1)

Identifier: GO:0043267
Synonyms: down regulation of potassium ion transport; down-regulation of potassium ion transport; downregulation of potassium ion transport; negative regulation of K+ transport; negative regulation of potassium transport
Parent terms: is a regulation of potassium ion transport; is a negative regulation of monoatomic ion transport
Regulates: negatively regulates potassium ion transport
Child terms with annotated genes: negative regulation of potassium ion transmembrane transport (5)
